positive regulation of telomere maintenance via telomere lengthening (GO:1904358)
Homo sapiens, miEAA, GO Annotations indirect mature

microRNAs (142):
hsa-miR-4695-5p hsa-miR-3529-3p hsa-miR-191-5p hsa-miR-30a-5p hsa-miR-548at-5p hsa-miR-3675-3p hsa-miR-374a-5p hsa-miR-6746-5p hsa-miR-572 hsa-miR-211-5p hsa-miR-4786-3p hsa-miR-107 hsa-miR-1260b hsa-miR-1279 hsa-miR-1910-3p hsa-miR-665 hsa-miR-485-5p hsa-miR-4709-3p hsa-miR-4722-5p hsa-miR-877-3p hsa-miR-7151-3p hsa-miR-539-5p hsa-miR-18a-5p hsa-miR-340-5p hsa-miR-30e-5p
hsa-miR-7160-5p hsa-miR-223-3p hsa-miR-18a-3p hsa-miR-3156-5p hsa-miR-580-3p hsa-miR-218-5p hsa-miR-30c-5p hsa-miR-124-3p hsa-miR-6884-5p hsa-miR-940 hsa-let-7c-3p hsa-miR-6511a-5p hsa-miR-4768-3p hsa-miR-181d-5p hsa-miR-3185 hsa-miR-378a-5p hsa-miR-197-3p hsa-miR-5008-5p hsa-miR-1224-3p hsa-miR-1306-5p hsa-miR-944 hsa-miR-4539 hsa-let-7f-5p hsa-miR-4454 hsa-miR-374a-3p
hsa-miR-106a-5p hsa-miR-4724-5p hsa-miR-5006-3p hsa-miR-190a-3p hsa-miR-4755-5p hsa-miR-195-5p hsa-miR-4438 hsa-miR-6771-3p hsa-let-7b-5p hsa-miR-92a-3p hsa-miR-204-5p hsa-miR-6893-5p hsa-miR-3136-3p hsa-miR-5582-3p hsa-miR-376c-3p hsa-miR-5007-3p hsa-miR-7843-3p hsa-miR-708-3p hsa-miR-103a-3p hsa-miR-3133 hsa-miR-570-3p hsa-miR-6504-3p hsa-miR-650 hsa-miR-6838-5p hsa-miR-2467-3p
hsa-miR-6808-5p hsa-miR-6771-5p hsa-miR-3919 hsa-miR-2115-3p hsa-miR-497-5p hsa-miR-3144-3p hsa-miR-4747-3p hsa-miR-551b-5p hsa-miR-4641 hsa-miR-186-3p hsa-miR-421 hsa-miR-27b-3p hsa-miR-101-5p hsa-miR-8070 hsa-miR-181a-5p hsa-miR-623 hsa-miR-15b-5p hsa-miR-615-3p hsa-miR-432-5p hsa-miR-7112-5p hsa-miR-6089 hsa-miR-101-3p hsa-miR-4477a hsa-miR-4478 hsa-miR-377-3p
hsa-miR-3123 hsa-miR-7155-3p hsa-miR-30b-5p hsa-miR-18b-5p hsa-miR-4537 hsa-miR-5579-5p hsa-miR-548o-3p hsa-miR-3929 hsa-miR-1827 hsa-miR-19b-3p hsa-miR-3612 hsa-miR-4735-3p hsa-miR-4446-5p hsa-miR-1323 hsa-miR-16-5p hsa-miR-181c-5p hsa-miR-5011-5p hsa-miR-219b-3p hsa-miR-6840-3p hsa-miR-26a-5p hsa-miR-424-5p hsa-miR-140-3p hsa-miR-302f hsa-miR-543 hsa-miR-203a-3p
hsa-miR-7158-3p hsa-miR-30d-5p hsa-miR-6832-3p hsa-miR-552-5p hsa-miR-5580-3p hsa-miR-302a-5p hsa-miR-181b-5p hsa-miR-100-5p hsa-miR-4262 hsa-miR-548c-3p hsa-miR-15a-5p hsa-miR-1277-5p hsa-miR-361-5p hsa-miR-1296-5p hsa-miR-4684-5p hsa-miR-4649-3p hsa-miR-6759-3p
